Phenotype: Decreased body mass index
Species: Homo sapiens
Database: Human Phenotype Ontology gene annotations
Description: Abnormally decreased weight-to-height squared ratio, calculated by dividing the individual's weight in kilograms by the square of the individual's height in meters and used as an indicator of underweight compared to averages.
Identifier: HP:0045082
Synonyms: Decreased BMI
Parent terms: is a Decreased body weight; is a Abnormality of body mass index

Genes with this phenotype in their diseases (25):
- ANKH (ANKH inorganic pyrophosphate transport regulator): Familial calcium pyrophosphate deposition (ORPHA:1416, occasional)
- CEACAM3 (CEA cell adhesion molecule 3): Cystic fibrosis (ORPHA:586, occasional)
- CEACAM6 (CEA cell adhesion molecule 6): Cystic fibrosis (ORPHA:586, occasional)
- CFTR (CF transmembrane conductance regulator): Cystic fibrosis (ORPHA:586, occasional)
- CLCA4 (chloride channel accessory 4): Cystic fibrosis (ORPHA:586, occasional)
- DCTN4 (dynactin subunit 4): Cystic fibrosis (ORPHA:586, occasional)
- EDNRA (endothelin receptor type A): Cystic fibrosis (ORPHA:586, occasional)
- GCLC (glutamate-cysteine ligase catalytic subunit): Cystic fibrosis (ORPHA:586, occasional)
- GSTM3 (glutathione S-transferase mu 3): Cystic fibrosis (ORPHA:586, occasional)
- HFE (homeostatic iron regulator): Cystic fibrosis (ORPHA:586, occasional)
- HMOX1 (heme oxygenase 1): Cystic fibrosis (ORPHA:586, occasional)
- HTT (huntingtin): Huntington disease (ORPHA:399, occasional)
- KCNN4 (potassium calcium-activated channel subfamily N member 4): Cystic fibrosis (ORPHA:586, occasional)
- MIF (macrophage migration inhibitory factor): Cystic fibrosis (ORPHA:586, occasional)
- SERPINA1 (serpin family A member 1): Cystic fibrosis (ORPHA:586, occasional)
- SLC11A1 (solute carrier family 11 member 1): Cystic fibrosis (ORPHA:586, occasional)
- SLC16A2 (solute carrier family 16 member 2): Allan-Herndon-Dudley syndrome (ORPHA:59, frequent)
- SLC25A13 (solute carrier family 25 member 13): Citrullinemia type II (ORPHA:247585, very frequent)
- SLC26A9 (solute carrier family 26 member 9): Cystic fibrosis (ORPHA:586, occasional)
- SLC2A3 (solute carrier family 2 member 3): Huntington disease (ORPHA:399, occasional)
- SLC6A14 (solute carrier family 6 member 14): Cystic fibrosis (ORPHA:586, occasional)
- SLC9A3 (solute carrier family 9 member A3): Cystic fibrosis (ORPHA:586, occasional)
- STX1A (syntaxin 1A): Cystic fibrosis (ORPHA:586, occasional)
- TGFB1 (transforming growth factor beta 1): Cystic fibrosis (ORPHA:586, occasional)
- TNFRSF11B (TNF receptor superfamily member 11b): Familial calcium pyrophosphate deposition (ORPHA:1416, occasional)
